Organism: Rattus norvegicus
Source: Gene Ontology annotations
Aspect: molecular function
Evidence codes: IBA biological aspect of ancestor; IEA electronic annotation; ISO sequence orthology

Genes annotated directly (1):
- Dhdh (dihydrodiol dehydrogenase): enables, IEA; IBA; ISO

GO term: D-xylose 1-dehydrogenase (NADP+) activity
Catalysis of the reaction: D-xylose + NADP+ = D-xylono-1,5-lactone + H+ + NADPH.
Identifier: GO:0047837
Parent terms: is a oxidoreductase activity, acting on the CH-OH group of donors, NAD or NADP as acceptor
